Organism: Homo sapiens
Source: DisGeNET, all sources
Class: Disease or Syndrome

Score 0.3 or more (1):
- AVP (arginine vasopressin)

Score 0.1 to 0.3 (2):
HMBS SP110

Score below 0.1, mostly text-mined (11):
- AQP2 (aquaporin 2)
- AQP4 (aquaporin 4)
- AVPR2 (arginine vasopressin receptor 2)
- COMT (catechol-O-methyltransferase)
- CYP2D6 (cytochrome P450 family 2 subfamily D member 6 (gene/pseudogene))
- ACE (angiotensin I converting enzyme)
- IL6 (interleukin 6)
- POMC (proopiomelanocortin)
- PPOX (protoporphyrinogen oxidase)
- SLC5A2 (solute carrier family 5 member 2)
- TUBA1A (tubulin alpha 1a)

Disease: Inappropriate ADH Syndrome
UMLS: C0021141
